# (S)-citramalyl-CoA lyase activity

Organism: Homo sapiens
Source: Gene Ontology annotations
Aspect: molecular function
Evidence codes: IBA biological aspect of ancestor; IDA direct assay; IEA electronic annotation

Catalysis of the reaction: (3S)-citramalyl-CoA = acetyl-CoA + pyruvate.

Genes annotated directly (1):
- CLYBL (citramalyl-CoA lyase): enables, IDA PMID:29056341; IEA; IBA

Identifier: GO:0047777
Parent terms: is a oxo-acid-lyase activity
